positive regulation of locomotion (GO:0040017)
Caenorhabditis elegans, WormEnrichr library GO Biological Process AutoRIF

Set type: genes linked to the term through PubMed papers that mention both

Genes (11):
blmp-1, sem-4, lin-29, snet-1, daf-12, dre-1, egl-17, gbb-1, gar-2, unc-5, dkf-1
